Phenotype: Glomerular C3 deposition
Species: Homo sapiens
Database: Human Phenotype Ontology gene annotations
Description: The presence of complement 3 deposits in the glomerulus.
Identifier: HP:0012576
Synonyms: Renal C3 deposition
Parent terms: is a Glomerular deposits

Genes with this phenotype in their diseases (1):
- CFHR5 (complement factor H related 5): C3 glomerulonephritis (OMIM:614809, 9/9)
